Organism: Drosophila melanogaster
Source: Alliance of Genome Resources curated wild-type expression

Genes expressed here (3):
- br (broad): (prepupal stage P1, immunohistochemistry) PMID:19883497; (late third instar larval stage, immunohistochemistry) PMID:19883497
- Sema1a (Semaphorin 1a): (pupal stage P5, immunohistochemistry) PMID:12436113; (pharate adult stage P8, immunohistochemistry) PMID:12436113; 4 more
- smid (smallminded): (adult stage, in situ reporter) PMID:11077417

Further genes annotated to more specific terms (3):
Gr8a, gcm, Antp

Structure: prothoracic neuromere
Any neuromere (FBbt:00005140) that is part of some prothoracic segment (FBbt:00000017).
Identifier: FBbt:00004054
Parent terms: is a thoracic neuromere; part of prothoracic segment
Child terms with annotated genes: embryonic prothoracic neuromere (1); adult prothoracic neuromere (1); larval prothoracic neuromere (1)
